# Amex_175, allen brain

Organism: Homo sapiens
Source: Human Reference Atlas ASCT+B tables
Organ: allen brain
References: Siletti, Kimberly et al. 2022. "Transcriptomic diversity of cell types across the adult human brain." bioRxiv. https://doi.org/10.1101/2022.10.12.511898; https://doi.org/10.1101/2022.10.12.511898

Gene markers (2):
- RP11-153I24.5
- LINC02248 (long independently transcribed non-coding RNA 2248)

Located in: cerebral cortex
